regulation of mRNA binding (GO:1902415)
Mus musculus, miEAA, GO Annotations indirect mature

microRNAs (1):
- mmu-miR-9-5p
